Gene list: PMC7877356-CAM4-10-529-s001.doc-0-AKT3 AKT3
Species: Homo sapiens
Database: Enrichr library Rummagene kinases
Study: PMC7877356
Set type: gene sets mined from supplementary tables of open-access papers
Resource: https://rummagene.com/

Genes (29):
- PALB2 (partner and localizer of BRCA2)
- CHEK1 (checkpoint kinase 1)
- ERG (ETS transcription factor ERG)
- FBXW7 (F-box and WD repeat domain containing 7)
- BTG1 (BTG anti-proliferation factor 1)
- STAT3 (signal transducer and activator of transcription 3)
- CDK12 (cyclin dependent kinase 12)
- KDM5A (lysine demethylase 5A)
- PTPRO (protein tyrosine phosphatase receptor type O)
- ATM (ATM serine/threonine kinase)
- H3-5 (H3.5 histone)
- FGFR2 (fibroblast growth factor receptor 2)
- IKBKE (inhibitor of nuclear factor kappa B kinase subunit epsilon)
- MLH1 (mutL homolog 1)
- MCL1 (MCL1 apoptosis regulator, BCL2 family member)
- NOTCH1 (notch receptor 1)
- GATA3 (GATA binding protein 3)
- RAF1 (Raf-1 proto-oncogene, serine/threonine kinase)
- CUL3 (cullin 3)
- EED (embryonic ectoderm development)
- H3-3A (H3.3 histone A)
- PDGFRB (platelet derived growth factor receptor beta)
- POLE (DNA polymerase epsilon, catalytic subunit)
- BCL2L1 (BCL2 like 1)
- SDHA (succinate dehydrogenase complex flavoprotein subunit A)
- CCND2 (cyclin D2)
- TNFRSF14 (TNF receptor superfamily member 14)
- WT1 (WT1 transcription factor)
- KRAS (KRas proto-oncogene, GTPase)
